# CA8

Organism: Homo sapiens
Source: miEAA, miRTarBase mature

microRNAs (54):
hsa-miR-1228-3p, hsa-miR-1277-5p, hsa-miR-135a-3p, hsa-miR-15a-5p, hsa-miR-15b-5p, hsa-miR-16-5p, hsa-miR-192-5p, hsa-miR-195-5p, hsa-miR-215-5p, hsa-miR-296-3p, hsa-miR-3179, hsa-miR-3201, hsa-miR-329-3p, hsa-miR-3611, hsa-miR-362-3p, hsa-miR-369-3p, hsa-miR-3691-5p, hsa-miR-374a-5p, hsa-miR-374b-5p, hsa-miR-376b-5p, hsa-miR-376c-5p, hsa-miR-3941, hsa-miR-410-3p, hsa-miR-424-5p, hsa-miR-4469,
hsa-miR-4491, hsa-miR-4524a-5p, hsa-miR-4524b-5p, hsa-miR-4657, hsa-miR-4691-5p, hsa-miR-4752, hsa-miR-4789-3p, hsa-miR-4791, hsa-miR-497-5p, hsa-miR-5011-5p, hsa-miR-503-5p, hsa-miR-511-5p, hsa-miR-5692b, hsa-miR-5692c, hsa-miR-603, hsa-miR-646, hsa-miR-6740-3p, hsa-miR-6749-3p, hsa-miR-6792-3p, hsa-miR-6838-5p, hsa-miR-6844, hsa-miR-6864-5p, hsa-miR-7154-5p, hsa-miR-7515, hsa-miR-8056,
hsa-miR-8060, hsa-miR-8066, hsa-miR-8485, hsa-miR-9-5p
